immunodeficiency 19
Mus musculus, Alliance of Genome Resources disease annotations

A severe combined immunodeficiency characterized by onset in early infancy of recurrent bacterial, viral, and fungal infections with a T cell-negative, B cell-positive, natural killer cell-positive immune cell phenotype that has material basis in homozygous or compound heterozygous mutation in the CD3D gene on chromosome 11q23.3.

Identifier: DOID:0111972
Synonyms: CD3-delta deficiency; IMD19; SCID T cell-negative, B cell-positive, NK cell-positive; severe combined immunodeficiency 19; severe combined immunodeficiency, T-cell-negative, B-cell-positive, NK-cell-positive
Parent terms: is a autosomal recessive disease; is a severe combined immunodeficiency
Evidence codes: IEA electronic annotation

Associated genes (1):
- Cd3d (CD3 antigen, delta polypeptide): implicated via orthology, IEA based on CD3D (Hsa)
